ML162 Analog
Homo sapiens, Probes & Drugs

Targets (9):
- RAD51 (RAD51 recombinase): biochemical pActivity 6.21
- TGR: biochemical pActivity 4.85
- PAX8 (paired box 8): cellular pActivity 5.89
- MITF (melanocyte inducing transcription factor): cellular pActivity 5.23
- MAPT (microtubule associated protein tau): biochemical pActivity 4.65
- HTT (huntingtin): biochemical pActivity 4.65
- DNAB: biochemical pActivity 5.26
- LMNA (lamin A/C): biochemical pActivity 5.55
- RORC (RAR related orphan receptor C): biochemical pActivity 4.8
